Organism: Rattus norvegicus
Source: miEAA, GO Annotations indirect mature

microRNAs (1):
rno-miR-182

microRNA set: CHOP-C/EBP complex (GO:0036488)
